# glycogen storage disease V

Organism: Danio rerio
Source: Alliance of Genome Resources disease annotations
Evidence codes: IEA electronic annotation

A glycogen storage disease that is characterized by onset of exercise intolerance and muscle cramps in childhood or adolescence and that has material basis in homozygous or compound heterozygous mutation in the PYGM gene, which encodes muscle glycogen phosphorylase, on chromosome 11q13.

Associated genes (4):
- pygmb (phosphorylase, glycogen, muscle b): implicated via orthology, IEA based on PYGM (Hsa), Pygm (Mmu)
- hif1ab (hypoxia inducible factor 1 subunit alpha b): implicated via orthology, IEA based on Hif1a (Mmu)
- hif1aa (hypoxia inducible factor 1 subunit alpha a): implicated via orthology, IEA based on Hif1a (Mmu)
- pygma (phosphorylase, glycogen, muscle A): implicated via orthology, IEA based on PYGM (Hsa), Pygm (Mmu)

Identifier: DOID:2746
Synonyms: glycogenosis 5; glycogen storage disease 5; Glycogen Storage Disease Type 5; glycogen storage disease type V; GSD5; GSD V
Parent terms: is a autosomal recessive disease; is a glycogen storage disease
